# long QT syndrome 5

Organism: Homo sapiens
Source: Rat Genome Database disease ontology annotations
Evidence codes: EXP inferred from experiment; IAGP association of genotype and phenotype

A long QT syndrome that has material basis in dominant inheritance of mutation in the KCNE1 gene on chromosome 21q22.12.

Genes annotated directly (1):
- KCNE1 (potassium voltage-gated channel subfamily E regulatory subunit 1): EXP from CTD; IAGP from ClinVar; IAGP from OMIM; 24 more

Identifier: DOID:0110647
Synonyms: LQT5
Parent terms: is a autosomal dominant disease; is a digenic disease; is a long QT syndrome
